GO term: tRNA (guanine-N7)-methylation
Species: Caenorhabditis elegans
Database: Gene Ontology annotations
Description: The process whereby a guanine in a tRNA is methylated at the N7 position of guanine.
Identifier: GO:0106004
Parent terms: is a tRNA methylation; is a RNA (guanine-N7)-methylation
Aspect: biological process
Evidence codes: IEA electronic annotation

Genes annotated directly (3):
- C04F5.8 (tRNA (guanine(46)-N(7))-methyltransferase): involved in, IEA
- metl-1 (tRNA (guanine-N(7)-)-methyltransferase): involved in, IEA
- wdr-4 (tRNA (guanine-N(7)-)-methyltransferase non-catalytic subunit): involved in, IEA

Complexes and other annotated entities (1):
- metl-1-wdr-4 tRNA (guanine-N(7)-)-methyltransferase: involved in, IEA
